# transmembrane receptor protein kinase activity

Organism: Drosophila melanogaster
Source: Gene Ontology annotations
Aspect: molecular function
Evidence codes: IDA direct assay; IEA electronic annotation

Combining with a signal and transmitting the signal from one side of the membrane to the other to initiate a change in cell activity by catalysis of the reaction: a protein + ATP = a phosphoprotein + ADP.

Genes annotated directly (3):
- otk (off-track): enables, IEA
- sev (sevenless): enables, IDA PMID:2682647
- Eph (Eph receptor tyrosine kinase): enables, IEA

Further genes annotated to more specific terms (21):
Alk, babo, btl, Cad96Ca, CG31431, CG3277, Ddr, Egfr, Fak, htl, InR, Nrk, put, Pvr, Ret, Ror, sax, Tie, tkv, tor, wit

Identifier: GO:0019199
Parent terms: is a protein kinase activity; is a transmembrane signaling receptor activity
Child terms with annotated genes: transmembrane receptor protein serine/threonine kinase activity (5); transmembrane receptor protein tyrosine kinase activity (19)
